# GO0010811 positive regulation of cell substrate adhesion

Organism: Homo sapiens
Source: miEAA, miRWalk GO mature

microRNAs (50):
hsa-let-7a-5p, hsa-let-7b-5p, hsa-let-7d-5p, hsa-miR-1-3p, hsa-miR-106b-5p, hsa-miR-124-3p, hsa-miR-1260b, hsa-miR-132-3p, hsa-miR-135a-5p, hsa-miR-146a-5p, hsa-miR-155-5p, hsa-miR-15b-5p, hsa-miR-16-5p, hsa-miR-17-5p, hsa-miR-183-5p, hsa-miR-186-5p, hsa-miR-18a-5p, hsa-miR-191-5p, hsa-miR-192-5p, hsa-miR-195-5p, hsa-miR-19a-3p, hsa-miR-200c-3p, hsa-miR-205-5p, hsa-miR-20a-5p, hsa-miR-21-5p,
hsa-miR-214-3p, hsa-miR-215-5p, hsa-miR-24-3p, hsa-miR-25-3p, hsa-miR-26b-5p, hsa-miR-299-5p, hsa-miR-29b-3p, hsa-miR-30a-3p, hsa-miR-30a-5p, hsa-miR-31-5p, hsa-miR-32-5p, hsa-miR-324-5p, hsa-miR-335-5p, hsa-miR-342-3p, hsa-miR-34a-5p, hsa-miR-375-3p, hsa-miR-378a-3p, hsa-miR-425-5p, hsa-miR-769-5p, hsa-miR-874-3p, hsa-miR-877-3p, hsa-miR-9-3p, hsa-miR-92a-3p, hsa-miR-96-5p, hsa-miR-98-5p
